oral cancer cell
Homo sapiens, Harmonizome dataset TISSUES Text-mining Tissue Protein Expression Evidence Scores

Cancer within the mouth. (BRENDA Tissue and Enzyme Source Ontology, BTO_0001774)

Set type: tissue
Association: protein-tissue associations from automated text-mining of biomedical literature
Measurement: association by text-mining

Genes (534):
CA9, MAU2, DEPDC1B, ASB6, ANXA5, MMP2, CASP3, MMP9, TP53, BAX, CDK2AP1, SLC7A8, MTMR3, ONECUT3, SLC7A5, PARP1, ELAVL1, SNIP1, CIP2A, CIB2, GALNT6, LTO1, CASP8, OAZ1, AKT1,
S100A2, FGF11, EGFR, FOXN3, SFN, MAP3K3, TGIF1, TNFRSF10B, TIMP2, PLAU, KLF13, SP1, CDKN1A, OAZ2, BIRC5, CDH1, KLF8, CCND1, CASP9, CDK4, EXOC3, RAP1A, HBP1, WWP1, ALCAM,
LAMB1, CTHRC1, PCBP2, RRAS2, CCNB1, CDC25C, ECT2, POT1, BCL2, RRM2B, LIN28B, SOS1, JUN, MIR100, ABCE1, CASP5, QKI, VPS72, NNMT, DHPS, MIRLET7B, XCL1, CELF1, HMOX1, CNOT1,
AK2, IVL, MAPK3, XCR1, CBR1, PXN, HAPLN1, FABP5, PARVA, HDGF, IL24, MAP3K7, CDK1, ARHGAP18, TNFSF10, NFKBIA, SUV39H1, MED12, PTGS2, CASP7, STARD13, DICER1, RAP1B, APAF1, ATG12,
SKP2, SNAI2, MT3, ATR, RECK, PDE4B, TYMS, HHAT, CASP4, CDK6, PLA2G1B, RHOA, BCAR1, HSPB1, PRB3, LSS, TIAM1, MTOR, CXCL14, KRT13, H2AX, ST14, KLK7, MMP7, BCL2L1,
LGALS9, FDFT1, NME4, GP5, MIR145, DPYD, AK6, CAB39L, SERPINB3, VEGFC, TPD52L2, ENDOG, CCL23, MIA2, MIR346, COMMD9, GALNT2, TIMP1, G3BP1, MMP1, CRADD, PPOX, SERPINB4, BSG, ISCA2,
CDC27, CPOX, APIP, ANO1, MIR27B, MIR4315-1, MIR4315-2, COQ6, MIR19A, STAT3, UXT, ROBO1, RALB, SKIL, PHOX2A, EGFL7, FJX1, BMF, DDIT3, BLCAP, DSP, ING5, DBH, FUCA1, MMP25,
DEFB1, ABCD4, RGS1, CENPH, CHEK1, ETS1, NDUFA13, PRTFDC1, MED12L, HIF1A, TPD52, TLN1, CER1, FNDC5, BATF2, TATDN2, ABCC5, PA2G4, UBE2E3, ZNF410, CTSL, EPCAM, DIRAS3, MT4, KIF2C,
CDH2, HOXA5, LAMC1, MTUS1, EXOC4, FAM168A, NEU2, PSMB4, RLN1, TRIM44, SULF2, MIR25, CDCA2, JDP2, PSMB10, PPFIA1, FECH, MAP2, PNMT, MAGED4B, MAGED4, RAD21, ETV4, CDK2, TWIST1,
PTTG1, HDAC9, MIA3, TUBB4B, PHLDA1, ANXA1, CMTM5, KLK6, FGFBP1, TNFRSF11B, TAPBP, CXCR2, TGFBR1, CD109, GET3, HOXD10, CRABP1, MIA, HOXA6, LTBP3, KLK10, CHFR, FGF3, ACYP1, LTBP2,
CCT6A, LOC102724852, CFH, LGALS1, PIN1, ABCB1, S100A14, ABCG2, COL18A1, CDKN1B, VEGFA, HSP90AA1, ITPKA, RACK1, PTEN, HECA, SEC62, LASP1, GSTM2, EPAS1, TGFB1, ALX1, IGF2BP3, PKP4, CD46,
DLEC1, PDPN, TRIP6, MMP3, CASP10, RASSF2, TPT1, CSMD1, CD55, BBC3, SERPINB1, CCNK, GPRC5A, TEP1, HDAC1, TKTL1, ISG15, BIRC2, IGFBP5, LGALS3BP, IL1B, KLK13, EP300, STIP1, KRT14,
TUBB2A, AKAP9, MAPK8, ODF1, CTTN, IFNAR2, PCNA, HRAS, SEPTIN4, SAA2, CDC25B, FOXP1, MTA1, SFRP2, CHPF, CCNE1, CD44, FAT1, MAPK14, ATM, TGM3, FASLG, CTSS, TUBB, WEE1,
MAGEA10, HRH1, HOXA11, COL4A1, CRABP2, E2F6, FERMT1, RUNX3, DCTN3, DNAJB1, RAC3, TRPM7, RAC1, RPTOR, DAXX, LAMA2, DEFB104B, IGFBP6, IL22, FGF4, MTNR1A, ROCK1, COL17A1, ATG5, MDM2,
PROM1, CDKN2A, HOXB6, MIR137, CTSB, PTGS1, NIPBL, ATP7A, JAK1, NRG1, PKP1, FOS, PRSS1, CXCR5, PLCG1, CD83, ARHGEF12, GZMB, ROBO3, HOXD11, SLC2A1, GDF15, SPINK1, HBD, H2AC20,
H2AC18, H2AC19, CNTN1, CASP14, LGALS7B, AGER, EPS8, CDC42, TLX1, HAX1, SLPI, ADAM10, PRKDC, STX1A, AICDA, HOXB3, ING1, HOXB2, SFRP5, DEFB103B, HMMR, TPM3, TUBA1A, HAND1, CAT,
TNF, CASP2, LDHAL6B, MAP4, HOXC8, ITGA6, HOXB5, BCL2A1, JUND, HSP90B1, KRT17, HBB, PLA2G4A, TGFBR2, LIMD1, PRNP, PKLR, CRHR1, LDHAL6A, PYM1, CCR8, CTNNAL1, PKM, RARS1, LIMA1,
TSPO, ENGASE, TAC1, STOML2, MIR148B, CHGB, BCL2L11, CTSK, AMACR, MYCBP, PSEN1, MGMT, ZHX2, NDUFS3, SART3, CACNA2D2, DCN, PPARA, ICAM1, MYCN, CCN2, IARS1, PDHX, TOP1, MIR222,
PCLAF, LDHB, F2, SLC1A1, PRDM14, KCNA1, LDHC, GADD45A, CCNA1, MYO6, CD274, DNM2, BECN1, ICAM2, IRF3, SLC6A2, BMI1, TXN, HOXD9, MMP8, IKBKE, CD276, CST6, CD69, IL11,
RIPK4, RALA, SPTA1, PDCD4, FLT4, IFNA1, CCL22, ASCL1, RARB, GSTP1, HDAC2, HOXA9, MIR15B, TPM1, FADD, GSTA3, CXCR1, GSTA2, GSTA4, GOLPH3, MCRIP2, GSTA1, CDC25A, SASH1, XRCC2,
IKBKB, TH, LDHA, ICAM3, CSN1S1, CCL17, RB1, SDC2, NRAS, PTHLH, SMO, TERT, CCR1, MIR10B, IFI16, CD59, FN1, SRC, ANG, RAC2, GABBR1, CCNH, DTNBP1, CHAT, SAA1,
DOCK1, TBP, MIR203A, EZH2, CRNN, SHH, BIRC7, CD5, SIRT1
